Gene list: Mesenchymal Stem Cell Undefined Human
Species: Homo sapiens
Database: Enrichr library CellMarker 2024
Set type: marker genes of a cell type
Resource: http://bio-bigdata.hrbmu.edu.cn/CellMarker/

Genes (60):
- ALCAM (activated leukocyte cell adhesion molecule)
- ALPL (alkaline phosphatase, biomineralization associated)
- ANPEP (alanyl aminopeptidase, membrane)
- B4GALNT1 (beta-1,4-N-acetyl-galactosaminyltransferase 1)
- BMPR1A (bone morphogenetic protein receptor type 1A)
- BMPR1B (bone morphogenetic protein receptor type 1B)
- BMPR2 (bone morphogenetic protein receptor type 2)
- CASP3 (caspase 3)
- CD14 (CD14 molecule)
- CD200 (CD200 molecule)
- CD276 (CD276 molecule)
- CD34 (CD34 molecule)
- CD44 (CD44 molecule (IN blood group))
- CD55 (CD55 molecule (Cromer blood group))
- CD58 (CD58 molecule)
- CD59 (CD59 molecule (CD59 blood group))
- CD63 (CD63 molecule)
- CD9 (CD9 molecule)
- CD99 (CD99 molecule (Xg blood group))
- CDH1 (cadherin 1)
- CSPG4 (chondroitin sulfate proteoglycan 4)
- DAZL (deleted in azoospermia like)
- DDX4 (DEAD-box helicase 4)
- ENG (endoglin)
- ERBB2 (erb-b2 receptor tyrosine kinase 2)
- FN1 (fibronectin 1)
- FZD9 (frizzled class receptor 9)
- GYPA (glycophorin A (MNS blood group))
- ICAM1 (intercellular adhesion molecule 1)
- IL4R (interleukin 4 receptor)
- IL6ST (interleukin 6 cytokine family signal transducer)
- ITGA1 (integrin subunit alpha 1)
- ITGA5 (integrin subunit alpha 5)
- ITGA6 (integrin subunit alpha 6)
- ITGAV (integrin subunit alpha V)
- ITGB1 (integrin subunit beta 1)
- ITGB2 (integrin subunit beta 2)
- ITGB3 (integrin subunit beta 3)
- ITGB4 (integrin subunit beta 4)
- KIT (KIT proto-oncogene, receptor tyrosine kinase)
- MCAM (melanoma cell adhesion molecule)
- MME (membrane metalloendopeptidase)
- NCAM1 (neural cell adhesion molecule 1)
- NELL1 (neural EGFL like 1)
- NGFR (nerve growth factor receptor)
- NT5E (5'-nucleotidase ecto)
- PDGFB (platelet derived growth factor subunit B)
- PECAM1 (platelet and endothelial cell adhesion molecule 1)
- POU5F1 (POU class 5 homeobox 1)
- PROM1 (prominin 1)
- PTPRC (protein tyrosine phosphatase receptor type C)
- SLC3A2 (solute carrier family 3 member 2)
- STRA8 (stimulated by retinoic acid 8)
- SUSD2 (sushi domain containing 2)
- TFRC (transferrin receptor)
- THY1 (Thy-1 cell surface antigen)
- TNFRSF1A (TNF receptor superfamily member 1A)
- VCAM1 (vascular cell adhesion molecule 1)
- ZBTB16 (zinc finger and BTB domain containing 16)
- ZEB1 (zinc finger E-box binding homeobox 1)
